Organism: Homo sapiens
Source: ChEA3 tissue library, colon
Content: genes co-expressed with the factor in samples of this tissue

Co-expressed genes (300):
PRSS35, BIRC7, PSAPL1, KRT16P2, HSD3B1, ADIPOR2, CYMP, LRP2, MYRF, B4GALT5, PPL, ANXA9, EIF2S2, SCD, BCL2L1, MRGBP, RP11-98L5.5, RP11-643A5.1, RPS3, SC5D, YTHDF1, MNMIP1, GID8, LSM14B, RPRD1B,
DLX4, ETV4, AHCY, ZNF488, CEACAM18, S100A14, PALM3, FBXO2, LDHA, IGF2BP1, LACTB2, GPT2, KARS1P2, AL691477.1, WWC1, RP11-589B3.7, KLK6, PCYT2, NTF4, RSL24D1P6, ABCB6, MB21D2, FLNB, NCBP2, TAF4,
AC004754.3, TOMM34, MRPL45, SMS, AURKA, EIF2A, DIAPH1, KB-1572G7.4, SLCO4A1, LINC01556, GMEB2, IFT52, LMTK3, CDC25C, ARHGDIG, TMEM97, NECTIN4-AS1, AARS1, MVD, MAPRE1, GNRH2, NIPA1, BANF1P2, PTMAP5, ADGRG6,
SYT7, PHGDH, EIF4H, PLAC1, AGRN, AC131263.1, STK35, AC004824.1, AC004824.2, LMTK1, SQLE, PRPF6, AC090154.1, PLEKHN1, MAFG, PSMA7, TOP1, IDH1, HKDC1, FER1L4, LAMB3, AC008914.1, SYCP2, MPRIP, POR,
PADI1, DDX27, UPK2, DNAJC5, NPM1, INSIG1, AQP3, TMEM41A, EPHA2, PHEX, STAU1, PDIA2, HAVCR1, PDRG1, MSMO1, YWHAE, RPS21, IFNL3P1, UPK1B, GLDC, GPR78, SLC2A1, H1-0, REN, SSB,
TM7SF2, YWHAG, AJUBA, HIC2, KRT7, RAE1, OTUB2, CPNE1, SLC7A7, AP1S1, RGS11, TMEM135, UBE2Z, CYP2W1, ARG2, KRT16P3, EIF1AXP1, POLR2C, RPS2, PAGE4, STARD4, TEX19, CBX1, LEMD1, CRYBG2,
SS18L1, GPRC5A, AC007347.1, HS2ST1, AP001187.11, RP1-85D24.3, PRSS22, SLC11A2, PLAAT3, USH1G, TLCD1, SOAT2, CERS2, AC093826.1, SCARB1, RP11-697E2.6, DNTTIP1, DEPDC7, FOXRED2, PLEC, VAPB, ALPG, AC073657.1, PPP2CA, WDR45B,
TRNP1, DCDC2, AAR2, PI4K2A, RHBDL1, DNAJC22, NIPSNAP1, SNRNP200, NECTIN4, ADGRF4, EPS8L1, CYCSP6, TPI1, NFS1, OCA2, CLDN19, CNOT6, TRIB3, GXYLT1, DEPDC1B, DHCR7, CSH2, FAM217B, RPL39P40, NMD3,
UBA2, TBX3, KRT15, VEGFA, TPD52L2, SNTB1, MAP3K9, WFDC10A, SLC35B2, GPI, AC018696.1, KPNB1, ANO6, ALDOA, FXR1, UBE2V1, MYBL2, CDH3, UBE2H, TRIM71, AC006130.4, ITGB4, C1orf116, CDK7, TNFRSF10B,
MROH6, DRC4, MSLNL, PPFIA4, FBL, LDHB, ALDOC, GTF2IRD1, SERPINA5, BTBD16, ACTR5, CACNG5, PERM1, RP1-95L4.4, LSS, RP11-438E8.2, RIMBP3B, BUD23, YAP1, PUDP, KRTAP21-4P, CYP46A4P, ETF1, HDAC3, DMKN,
SLC39A14, LDLR, ERICH4, FADS6, SEC14L2, IRX2, OR2T27, LRRC20, SLC7A1, RBM12, RSL24D1, ROPN1B, ERH, CABLES2, RP11-134F2.8, AL355480.4, LRRC42, SUCO, YARS1, ARID3A, LAMA5, RTKN, RP11-1152B5.1, EGR4, KRT80,
RP11-219A15.1, DDIT4, FTLP14, SEC11A, GSTO1, PPP2R2A, CELSR3, ENC1, IGF2BP3, IDI1, TPD52L1, G3BP2, GREB1L, HMGXB3, FOXQ1, CTR9, SINHCAF, CLNS1A, ATP11A, USP14, PRDX1, ZC3H15, KB-1269D1.8, HOXC13, SLC25A1

Transcription factor: SP6 (Sp6 transcription factor)
